Organism: Homo sapiens
Source: Probes & Drugs

Targets (24):
- ALOX15 (arachidonate 15-lipoxygenase): biochemical pActivity 4.4
- APEX1 (apurinic/apyrimidinic endodeoxyribonuclease 1): biochemical pActivity 4.4
- CHRM1 (cholinergic receptor muscarinic 1): biochemical pActivity 4.8
- CYP1A2 (cytochrome P450 family 1 subfamily A member 2): biochemical pActivity 4.6
- CYP2C19 (cytochrome P450 family 2 subfamily C member 19): biochemical pActivity 4.4
- CYP2D6 (cytochrome P450 family 2 subfamily D member 6 (gene/pseudogene)): biochemical pActivity 7.3
- CYP3A4 (cytochrome P450 family 3 subfamily A member 4): biochemical pActivity 5.7
- FTL (ferritin light chain): biochemical pActivity 5.05
- GMNN (geminin DNA replication inhibitor): biochemical pActivity 4.75
- HIF1A (hypoxia inducible factor 1 subunit alpha): biochemical pActivity 4.5
- KDM4E (lysine demethylase 4E): biochemical pActivity 4.95
- KMT2A (lysine methyltransferase 2A): biochemical pActivity 4.95
- LEF: biochemical pActivity 4.5
- LMNA (lamin A/C): biochemical pActivity 4.85
- MAPK1 (mitogen-activated protein kinase 1): biochemical pActivity 4.58
- MAPT (microtubule associated protein tau): biochemical pActivity 4.75
- MEN1 (menin 1): biochemical pActivity 4.95
- MTOR (mechanistic target of rapamycin kinase): cellular pActivity 4.78
- NFKB1 (nuclear factor kappa B subunit 1): biochemical pActivity 4.9
- NFO: biochemical pActivity 4.35
- NPSR1 (neuropeptide S receptor 1): biochemical pActivity 4.5
- PMP22 (peripheral myelin protein 22): biochemical pActivity 4.47
- THPO (thrombopoietin): biochemical pActivity 5.0
- TP53 (tumor protein p53): biochemical pActivity 4.9

Compound: NNC 55-0396
